GO term: diencephalon development
Species: Homo sapiens
Database: Gene Ontology annotations
Description: The process whose specific outcome is the progression of the diencephalon over time, from its formation to the mature structure. The diencephalon is the paired caudal parts of the prosencephalon from which the thalamus, hypothalamus, epithalamus and subthalamus are derived; these regions regulate autonomic, visceral and endocrine function, and process information directed to the cerebral cortex.
Identifier: GO:0021536
Parent terms: is a animal gross anatomical part developmental process; part of forebrain development
Child terms with annotated genes: subthalamus development (1); globus pallidus development (3); mammillary body development (1); thalamus development (7); hypothalamus development (21); pituitary gland development (17); cell migration in diencephalon (1)
Aspect: biological process
Evidence codes: ISS sequence or structural similarity

Genes annotated directly (1):
- SEMA5A (semaphorin 5A): involved in, ISS

Further genes annotated to more specific terms (41):
- ALDH1A2 (aldehyde dehydrogenase 1 family member A2)
- BLOC1S6 (biogenesis of lysosomal organelles complex 1 subunit 6)
- BMP2 (bone morphogenetic protein 2)
- CDH1 (cadherin 1)
- CHRNB2 (cholinergic receptor nicotinic beta 2 subunit)
- CNTNAP2 (contactin associated protein 2)
- CTNNB1 (catenin beta 1)
- DRD2 (dopamine receptor D2)
- FOXB1 (forkhead box B1)
- GHRH (growth hormone releasing hormone)
- GLI2 (GLI family zinc finger 2)
- GRIN3A (glutamate ionotropic receptor NMDA type subunit 3A)
- HAP1 (huntingtin associated protein 1)
- HESX1 (HESX homeobox 1)
- INHBB (inhibin subunit beta B)
- KCNC1 (potassium voltage-gated channel subfamily C member 1)
- KCNC2 (potassium voltage-gated channel subfamily C member 2)
- NCOA1 (nuclear receptor coactivator 1)
- NDNF (neuron derived neurotrophic factor)
- NKX2-1 (NK2 homeobox 1)
- NKX2-6 (NK2 homeobox 6)
- NR0B1 (nuclear receptor subfamily 0 group B member 1)
- NRP1 (neuropilin 1)
- NRP2 (neuropilin 2)
- OGDH (oxoglutarate dehydrogenase)
- PITX2 (paired like homeodomain 2)
- PLXNA1 (plexin A1)
- PLXNA3 (plexin A3)
- POU1F1 (POU class 1 homeobox 1)
- PRDM13 (PR/SET domain 13)
- PROP1 (PROP paired-like homeobox 1)
- PTCHD1 (patched domain containing 1)
- RAB3GAP1 (RAB3 GTPase activating protein catalytic subunit 1)
- SALL1 (spalt like transcription factor 1)
- SEMA3E (semaphorin 3E)
- SIX3 (SIX homeobox 3)
- SOX2 (SRY-box transcription factor 2)
- SOX3 (SRY-box transcription factor 3)
- SRD5A1 (steroid 5 alpha-reductase 1)
- SRD5A2 (steroid 5 alpha-reductase 2)
- UQCRQ (ubiquinol-cytochrome c reductase complex III subunit VII)
